Organism: Sus scrofa
Source: Gene Ontology annotations
Aspect: biological process
Evidence codes: IBA biological aspect of ancestor; IEA electronic annotation

Genes annotated directly (6):
- PPP4R3B (protein phosphatase 4 regulatory subunit 3B): involved in, IBA; IEA
- PML (PML nuclear body scaffold): involved in, IEA
- PPP4R2 (protein phosphatase 4 regulatory subunit 2): involved in, IEA
- PPP4R3C: involved in, IBA
- PPP4R3A (protein phosphatase 4 regulatory subunit 3A): involved in, IBA
- DEK (DEK proto-oncogene): involved in, IBA; IEA

Further genes annotated to more specific terms (86):
- ABL1 (ABL proto-oncogene 1, non-receptor tyrosine kinase)
- ACTB (actin beta)
- ACTL6A (actin like 6A)
- AGER (advanced glycosylation end-product specific receptor)
- ARID2 (AT-rich interaction domain 2)
- ATM (ATM serine/threonine kinase)
- BRD8 (bromodomain containing 8)
- CGAS (cyclic GMP-AMP synthase)
- CHEK1 (checkpoint kinase 1)
- CREBBP (CREB binding protein)
- DDX11 (DEAD/H-box helicase 11)
- DMAP1 (DNA methyltransferase 1 associated protein 1)
- EP400 (E1A binding protein p400)
- EPC2 (enhancer of polycomb homolog 2)
- F1RX69
- FANCB (FA complementation group B)
- FBH1 (F-box DNA helicase 1)
- FH (fumarate hydratase)
- FIGNL1 (fidgetin like 1)
- FIRRM (FIGNL1 interacting regulator of recombination and mitosis)
- FMN2 (formin 2)
- FOXM1 (forkhead box M1)
- FUS (FUS RNA binding protein)
- HDGFL2 (HDGF like 2)
- HELB (DNA helicase B)
- HELQ (helicase, POLQ like)
- HMGA2 (high mobility group AT-hook 2)
- HSF1 (heat shock transcription factor 1)
- ING3 (inhibitor of growth family member 3)
- KAT5 (lysine acetyltransferase 5)
- KLHL15 (kelch like family member 15)
- KMT5A (lysine methyltransferase 5A)
- KMT5C (lysine methyltransferase 5C)
- MAD2L2 (mitotic arrest deficient 2 like 2)
- MAGEF1 (MAGE family member F1)
- MBTD1 (mbt domain containing 1)
- MEAF6 (MYST/Esa1 associated factor 6)
- MGMT (O-6-methylguanine-DNA methyltransferase)
- MORF4L2 (mortality factor 4 like 2)
- MRE11
- MRGBP (MRG domain binding protein)
- PARP1 (poly(ADP-ribose) polymerase 1)
- PARP3 (poly(ADP-ribose) polymerase family member 3)
- PELI1 (pellino E3 ubiquitin protein ligase 1)
- PIAS4 (protein inhibitor of activated STAT 4)
- PLK1 (polo like kinase 1)
- PMCH (pro-melanin concentrating hormone)
- PNKP (polynucleotide kinase 3'-phosphatase)
- POLQ (DNA polymerase theta)
- POT1 (protection of telomeres 1)
- PRKDC (protein kinase, DNA-activated, catalytic subunit)
- RAD50
- RAD51AP1 (RAD51 associated protein 1)
- RADX (RPA1 related single stranded DNA binding protein, X-linked)
- RIF1 (replication timing regulatory factor 1)
- RNF169 (ring finger protein 169)
- RNF8 (ring finger protein 8)
- RTEL1 (regulator of telomere elongation helicase 1)
- SENP3 (SUMO specific peptidase 3)
- SETD2 (SET domain containing 2, histone lysine methyltransferase)
- SHLD1 (shieldin complex subunit 1)
- SHLD2 (shieldin complex subunit 2)
- SHLD3 (shieldin complex subunit 3)
- SIRT6 (sirtuin 6)
- SKP2 (S-phase kinase associated protein 2)
- SLF1 (SMC5-SMC6 complex localization factor 1)
- SLF2 (SMC5-SMC6 complex localization factor 2)
- SMCHD1 (structural maintenance of chromosomes flexible hinge domain containing 1)
- SPIDR (scaffold protein involved in DNA repair)
- SPIRE1 (spire type actin nucleation factor 1)
- SPIRE2 (spire type actin nucleation factor 2)
- TERF2IP (TERF2 interacting protein)
- TIMELESS (timeless circadian regulator)
- TP53BP1 (tumor protein p53 binding protein 1)
- TWIST1 (twist family bHLH transcription factor 1)
- UBE2V2 (ubiquitin conjugating enzyme E2 V2)
- UBQLN4 (ubiquilin 4)
- UCHL3 (ubiquitin C-terminal hydrolase L3)
- USP51 (ubiquitin specific peptidase 51)
- VPS72 (vacuolar protein sorting 72 homolog)
- WAS (WASP actin nucleation promoting factor)
- WDR48 (WD repeat domain 48)
- WRAP53 (WD repeat containing antisense to TP53)
- YEATS4 (YEATS domain containing 4)
- ZCWPW1 (zinc finger CW-type and PWWP domain containing 1)
- ZNF365 (zinc finger protein 365)

GO term: regulation of double-strand break repair
Any process that modulates the frequency, rate or extent of double-strand break repair.
Identifier: GO:2000779
Parent terms: is a regulation of DNA repair
Regulates: regulates double-strand break repair
Child terms with annotated genes: regulation of double-strand break repair via homologous recombination (64); negative regulation of double-strand break repair (29); positive regulation of double-strand break repair (58); regulation of double-strand break repair via nonhomologous end joining (17)
